CCDC127 (Homo sapiens): relations recorded in curated interaction databases

CCDC127 interacts with CETN2 (BioGRID) [PMID 33961781]; CETN3 (BioGRID) [PMID 33961781]; CHCHD4 (IntAct/BioGRID) [PMID 26387864, 33961781]; ENTREP1 (IntAct) [PMID 34927784]; ESR2 (BioGRID) [PMID 29509190]; GAPDHS (BioGRID) [PMID 33961781]; GHITM (BioGRID) [PMID 33961781]; KIF14 (BioGRID) [PMID 31586073]; MYO1C (IntAct/BioGRID) [PMID 26496610]; PBXIP1 (BioGRID) [PMID 33961781]; PDE2A (BioGRID) [PMID 33087821]; RNF11 (BIND/IntAct/BioGRID/HPRD) [PMID 15231748]; VAPA (IntAct/BioGRID) [PMID 26496610]; VPS16 (BioGRID) [PMID 33961781]; VPS33A (BioGRID) [PMID 33961781].